chromosome 16p11.2 deletion syndrome, 593-kb
Homo sapiens, Rat Genome Database disease ontology annotations

A chromosomal deletion syndrome characterized by language delay and mild intellectual disability that has material basis in partial deletion of a contiguous 593-kb region of chromosome 16p11.2 (chr16:29.5-30.1 Mb).

Identifier: DOID:0070515
Synonyms: 16p11.2 deletion syndrome; Proximal 16p11.2 microdeletion syndrome
Parent terms: is a chromosomal deletion syndrome; is a intellectual disability; is a autistic disorder
Evidence codes: IAGP association of genotype and phenotype

Genes annotated directly (1):
- SFTPA1 (surfactant protein A1): IAGP from ClinVar PMID:25741868
